Organism: Gallus gallus
Source: Gene Ontology annotations
Aspect: molecular function
Evidence codes: IEA electronic annotation

Genes annotated directly (1):
- NOX5: enables, IEA

GO term: superoxide-generating NADPH oxidase activity
Catalysis of the reaction: NADPH + 2 O2 = H+ + NADP+ + 2 superoxide.
Identifier: GO:0106292
Parent terms: is a superoxide-generating NAD(P)H oxidase activity
